GO term: supramolecular fiber organization
Species: Mus musculus
Database: Gene Ontology annotations
Description: A process that is carried out at the cellular level which results in the assembly, arrangement of constituent parts, or disassembly of a supramolecular fiber, a polymer consisting of an indefinite number of protein or protein complex subunits that have polymerised to form a fiber-shaped structure.
Identifier: GO:0097435
Parent terms: is a cellular component organization
Child terms with annotated genes: actin filament organization (290); microtubule depolymerization (22); myofibril assembly (70); myosin filament organization (5); cytoplasmic microtubule organization (72); intermediate filament organization (78); microtubule polymerization (59); elastic fiber assembly (12); microfibril assembly (1); fibronectin fibril organization (2); amyloid fibril formation (20)
Aspect: biological process
Further genes annotated only to more specific terms: 564
Evidence codes: IBA biological aspect of ancestor; IDA direct assay; IEA electronic annotation; IMP mutant phenotype; ISO sequence orthology; ISS sequence or structural similarity

Genes annotated directly (9):
- B4galt7 (beta-1,4-galactosyltransferase 7): involved in, ISS; IEA; ISO
- Cst3 (cystatin C): involved in, ISO
- Hsp90ab1 (heat shock protein 90 alpha (cytosolic), class B member 1): involved in, IEA
- Ilk (integrin linked kinase): involved in, ISO
- Ltbp2 (latent transforming growth factor beta binding protein 2): acts upstream of or within, IMP (occurs in ciliary epithelium) PMID:24908666; ISO | involved in, IBA
- Mapt (microtubule-associated protein tau): involved in, ISO
- Mfap5 (microfibrillar associated protein 5): acts upstream of or within, IDA PMID:17099216
- Myh10 (myosin, heavy polypeptide 10, non-muscle): involved in, IEA
- Thsd4 (thrombospondin, type I, domain containing 4): involved in, IEA

Genes annotated directly: involved in, IEA; ISO (10):
Rad51d, Xrcc2, Basp1, Col3a1, Rad51c, Mfap4, Bax, Col5a1, Bid, Rad51b
